GO term: protein-disulfide reductase activity
Species: Candida dubliniensis CD36
Database: Gene Ontology annotations
Description: Catalysis of the reaction: a protein with reduced sulfide groups = a protein with oxidized disulfide bonds.
Identifier: GO:0015035
Synonyms: peptide disulfide oxidoreductase activity; peptide disulphide oxidoreductase activity; protein disulfide oxidoreductase activity; protein disulfide-oxidoreductase activity; protein disulphide oxidoreductase activity
Parent terms: is a disulfide oxidoreductase activity; is a catalytic activity, acting on a protein
Aspect: molecular function
Evidence codes: IEA electronic annotation

Genes annotated directly: enables, IEA (4):
- CD36_81040 (uncharacterized protein)
- ERO1 (ER oxidoreductin)
- MIA40 (Mia40p)
- TRX1 (thioredoxin)
